Organism: Homo sapiens
Source: MSigDB 2026.2.Hs, GO molecular function

Members (131):
RPL22 CCDC80 PAFAH1B1 VEGFA PTCH1 NELL1 PTN POSTN FBN1 CXCL8 DEFB106B SLIT1 APOE RSPO2 HRG LIPI SFRP1 HDGF ELANE COLQ AOC1 COMP F2 HSD17B12 SLIT3
MSTN THBS4 ADAMTS5 FGFBP1 KNG1 TMEM184A H1-1 NDNF PDCD5 BSPH1 ZNF207 BMP7 TWSG1 FGF14 LTF GREM2 ADAMTS15 CRISPLD2 ADAMTS1 PRSS57 IMPG1 ADAMTSL5 RSPO3 SELL PCOLCE
COL23A1 FGF10 SERPINE2 SMOC2 ALK FSTL1 FGF12 IMPG2 COL25A1 CTSG LGR6 THBS2 CFH APP RTN4R SERPINA5 FGFRL1 LPL CXCL11 RPL29 APOB LRPAP1 FGFR4 CXCL13 PCSK6
PCOLCE2 CCN2 ZNF146 CCN6 PF4 COL5A1 ECM2 PTPRS VTN PLA2G2D CCN1 PRELP AAMP COL13A1 CXCL10 CCN3 SELP EVA1C FGFBP3 CEL ADGRG1 CHRD GPNMB HBEGF REG4
CLEC3B LIPH APLP1 TNXB NELL2 ANG DEFB106A FN1 TGFBR3 CCN4 MPO EFEMP2 FGFR1 THBS3 TENM1 BMP4 SLIT2 AZU1 THBS1 APOA5 FURIN FBLN7 FGF1 PTPRC LPA
CCN5 SMOC1 RTN4RL1 APLP2 COL5A3 MDK

Set: GOMF_HEPARIN_BINDING
heparin binding
Exact source: GO:0008201
